# TUBB1

Organism: Homo sapiens
Source: Enrichr library BioPlex 2017
Set type: proteins that physically interact with the named protein or belong to its complex
Resource: http://bioplex.hms.harvard.edu/

Genes (40):
- ACAD9 (acyl-CoA dehydrogenase family member 9)
- ADAMTS4 (ADAM metallopeptidase with thrombospondin type 1 motif 4)
- ALPI (alkaline phosphatase, intestinal)
- ASTL (astacin like metalloendopeptidase)
- CELA1 (chymotrypsin like elastase 1)
- CLEC5A (C-type lectin domain containing 5A)
- CRHBP (corticotropin releasing hormone binding protein)
- CTDSP1 (CTD small phosphatase 1)
- DNLZ (DNL-type zinc finger)
- DOCK5 (dedicator of cytokinesis 5)
- ENPP7 (ectonucleotide pyrophosphatase/phosphodiesterase 7)
- GABRG2 (gamma-aminobutyric acid type A receptor subunit gamma2)
- GLMP (glycosylated lysosomal membrane protein)
- IL17RA (interleukin 17 receptor A)
- KLHL33 (kelch like family member 33)
- LIPG (lipase G, endothelial type)
- MFSD11 (major facilitator superfamily domain containing 11)
- MUC20 (mucin 20, cell surface associated)
- NPAS1 (neuronal PAS domain protein 1)
- OLFM2 (olfactomedin 2)
- OTC (ornithine transcarbamylase)
- PLA2G10 (phospholipase A2 group X)
- PRG2 (proteoglycan 2, pro eosinophil major basic protein)
- PRKAB1 (protein kinase AMP-activated non-catalytic subunit beta 1)
- PRSS2 (serine protease 2)
- PRSS50 (serine protease 50)
- PSG1 (pregnancy specific beta-1-glycoprotein 1)
- PSG8 (pregnancy specific beta-1-glycoprotein 8)
- RAPGEF5 (Rap guanine nucleotide exchange factor 5)
- RPGR (retinitis pigmentosa GTPase regulator)
- SERPINC1 (serpin family C member 1)
- SFRP4 (secreted frizzled related protein 4)
- SIRT6 (sirtuin 6)
- TCTN1 (tectonic family member 1)
- TOR1AIP2 (torsin 1A interacting protein 2)
- TSPYL6 (TSPY like 6)
- TUBB2B (tubulin beta 2B class IIb)
- TUBB3 (tubulin beta 3 class III)
- WNT7A (Wnt family member 7A)
- ZNG1B (Zn regulated GTPase metalloprotein activator 1B)
